Organism: Mus musculus
Source: miEAA, GO Annotations indirect mature

microRNAs (4):
mmu-miR-136-5p, mmu-miR-23a-3p, mmu-miR-29b-3p, mmu-miR-873a-5p

microRNA set: negative regulation of nucleotide-binding oligomerization domain containing 1 signaling pathway (GO:0070429)
